microRNA set: GO0005669 transcription factor tfiid complex
Species: Homo sapiens
Database: miEAA, miRWalk GO mature

microRNAs (51):
- hsa-let-7c-5p
- hsa-miR-375-3p
- hsa-miR-15a-5p
- hsa-miR-608
- hsa-miR-215-5p
- hsa-let-7b-5p
- hsa-miR-877-5p
- hsa-miR-615-3p
- hsa-let-7a-5p
- hsa-miR-214-3p
- hsa-miR-125a-5p
- hsa-miR-335-5p
- hsa-miR-92b-3p
- hsa-miR-612
- hsa-miR-21-5p
- hsa-miR-380-5p
- hsa-miR-25-3p
- hsa-miR-192-5p
- hsa-miR-34a-5p
- hsa-miR-19b-3p
- hsa-miR-99b-5p
- hsa-miR-221-3p
- hsa-miR-30d-5p
- hsa-miR-181a-5p
- hsa-miR-150-5p
- hsa-miR-146a-5p
- hsa-miR-605-5p
- hsa-miR-26b-5p
- hsa-miR-7-5p
- hsa-miR-504-5p
- hsa-miR-324-5p
- hsa-miR-27a-3p
- hsa-miR-485-5p
- hsa-miR-1-3p
- hsa-miR-125b-5p
- hsa-miR-1285-3p
- hsa-miR-374b-5p
- hsa-miR-93-5p
- hsa-miR-222-3p
- hsa-miR-18a-3p
- hsa-miR-17-5p
- hsa-miR-296-3p
- hsa-miR-149-5p
- hsa-miR-10b-5p
- hsa-miR-491-5p
- hsa-miR-454-3p
- hsa-miR-1180-3p
- hsa-miR-16-5p
- hsa-miR-193b-3p
- hsa-miR-197-3p
- hsa-miR-98-5p
